mRNA_NR0B1_19530134
Homo sapiens, Harmonizome dataset ESCAPE Omics Signatures of Genes and Proteins for Stem Cells

Study: PMID:19530134
Set type: PubMedID
Association: gene-PubMedID associations by PubMedID of publication reporting gene signature
Measurement: association by data aggregation

Positive association (39):
AASS, ADIPOQ, APOC4, ARK2C, CABP4, CBR3, CHMP4B, CTF1, CYP2S1, ELMO1, EMX2, FGF17, GJB3, H2BW2, HCK, HHIP, KRT17, LIN28A, MAP7D3, MAT2B, MBOAT1, MTNR1B, NAPSA, NEK5, NIBAN1,
NR0B1, NR2C1, NTN1, OPCML, PCSK9, PIR, PSMA8, RRAGD, SLC37A1, SMC1B, SQSTM1, SRXN1, STRADA, TMEM144

Negative association (143):
A2M, ACTA2, ACTC1, ADAMTS20, AJUBA, ARG2, ARHGEF28, ARIH2, ASS1, ATP1B2, ATP1B3, BLNK, BMERB1, C1QTNF3, C9orf152, CAV1, CBLN1, CCN1, CD33, CD3D, CDC42EP3, CDH11, CDH3, CHST8, CIDEA,
CNGA3, CNOT6, COBL, COL3A1, COL5A2, CRISPLD2, CRTAC1, CXCL10, CXCL11, DDIT3, DDX46, DKK3, DPP4, EDN1, EFNB3, ELAVL2, EPS15, ERAS, ESR2, FAABTP, FBXO15, FKBP14, FOS, FTHL17, GABARAPL2,
GBP2, GFOD1, GGTA1P, GLIPR1, GLRX, GRID1, HACD4, HBEGF, HOXB2, HOXB3, ICAM1, IGFBP7, IL15RA, INHBB, ITGAE, ITPK1, ITPKA, JAK3, JAM2, KCNJ16, KCTD12, KDELR3, KIFC3, KIT, KLF4,
KLK5, KLK6, KYAT3, LAGE3, LAMP2, LEMD3, LETMD1, LOXL1, LRP1, MRPS24, MSC, MSX2, MYL11, MYOM2, NIPA2, NOTCH4, NPL, NPTX2, OTX2, PAQR4, PARD6G, PAX3, PHAF1, PHIP, PHLDA1,
PLXNA1, POLR1F, POLR3H, PRKCA, RAB9A, RBBP6, RBMY1A1, RFX2, SAXO1, SCUBE2, SDCBP, SDF2L1, SERPINH1, SF1, SLC1A1, SLC6A1, SLITRK5, SON, SP8, SPRR2E, SRGAP2, SSBP4, STX3, TAGLN, TBX3,
TCFL5, TEX15, TMEFF1, TMEM191C, TMEM33, TMEM64, TNFRSF19, TNNC1, TP53INP1, UBE2A, ULK4, VCL, WNT11, WNT8A, WSB2, ZCWPW1, ZFP36L1, ZMPSTE24
